Organism: Homo sapiens
Source: ChEA3, Enrichr query co-occurrence library
Content: the 300 genes that most often appear with the factor in gene lists submitted for enrichment analysis

Co-occurring genes (298):
IRX2, PXDN, IRX1, TINAGL1, PTP4A3, AURKB, BHLHE40, GATA3, IRX5, IRX3, SLC6A2, HOOK2, BMP7, PITX2, CELSR1, TFAP2A, CASZ1, NCOA3, LHX2, BCL11A, PITX1, HOOK1, ASIC2, FGFR1, NR2F2,
EGR1, GRHL2, FOS, FHL2, SOX9, SPOCK1, GATA6, SMIM29, LMX1B, CACNA1A, CDH15, ONECUT2, KIF26B, IGFBP3, LGALSL, TBX3, FZD9, PRDM16, CYP26B1, CXCL10, BCL11B, TFAP2C, DLX2, SMOC2, LHFPL3,
HHAT, SERPINB8, KLF4, WNT7B, PMEPA1, MSX2, VSIG2, OSER1, DSP, PCDH8, ESRRG, ELAVL2, GAD1, MAFB, ESRP1, TWIST1, FOXA1, LPAR1, LGALS12, SALL3, NR4A2, PRDM1, LHX1, GDF15, FGFR2,
NRN1, PTPRN2, CHEK2, FGFR3, CXCL14, NRXN1, GBX2, BDNF, PCDH7, LAMC2, REXO2, CUX2, ACTA1, CDKN1A, NPTX2, ABTB3, SGK1, ATF3, SDK1, SFRP2, LPAR3, MN1, ANK1, GATA4, PAX6,
TBX2, DLEC1, SOX11, LRIG1, CNTNAP2, RGMA, CCND1, TBX1, ENTREP1, CHD6, DLX1, TRPM2, STC2, NFIB, CXCL12, EBF2, FOXC1, EGR3, IGFBP2, EN1, OLFM1, MSX1, ETV4, ISL1, CSTB,
FADS1, FOXQ1, CBLN1, EGLN3, EPAS1, TFAP2B, CPA4, CNTN1, LEF1, MLF2, NAV2, PRSS8, NR2F1, EGR2, SHISA2, SFRP1, ALDH1A3, INSM1, SHANK2, KRT18, TBX15, ALDH1A2, BASP1, OVOL1, PLPPR3,
GATA2, KRT15, KRT14, FBN2, TESC, PAX9, OSR2, CYP1B1, FBXO32, MME, TAC1, DDIT4, MAL2, SOX17, LOXL2, ADM, RAP1GAP2, ID4, LAD1, MYOM2, HAND1, SHOX2, TBX5, DUSP6, GDNF,
GRHL3, COL1A1, KRT7, NELL2, MEIS2, ADRA2C, ANO1, TAFA5, RBFOX1, DMRTA2, CADPS2, ADGRB1, SIX2, PAX2, THBS1, KRT8, HOXC13, COL5A1, SOX2, ESPN, CRMP1, ZIC1, NDRG1, SIM2, EEF1A2,
CCN2, INHBB, HEY1, PTPRU, CDH13, EPHB1, IRF6, EN2, PPP2R2C, ZBTB16, COL18A1, WNT3, LRATD1, PGF, ID1, NFIX, ZIC2, CTNND2, ALX4, POU3F1, FZD10, KCNN4, TRIM29, EPHB3, IRS1,
TENM2, FLRT2, ELF3, FOXA2, EGFR, KCNMA1, GJB2, LHX5, ARHGEF16, HSPB1, ID2, KIF26A, EPN3, JAG1, NPNT, HAND2, C1QTNF1, EYA2, PDGFA, GALNTL6, PCDHB16, NPRL3, CBFA2T3, PAX7, FOXE1,
DLX3, SIX1, UNCX, FOSB, IRS2, FOXB1, GPRC5C, WNK2, WNT5A, MDFI, SEMA6A, SERPINE2, BARX2, COL12A1, BMP4, FGF12, PDGFRA, COL4A2, NRP1, TGFBI, MYC, MOCOS, PPARG, PTHLH, HEY2,
NTN1, THBS4, NKD2, BMP2, PPP1R14C, FOXD1, RASD1, LAMB3, AJAP1, DSC2, CRABP2, ANK3, OTX1, ETV5, CACNA1B, ID3, SLIT2, HSPB8, HOXA10, BARX1, NTRK2, P3H2, PCDH1

Transcription factor: IRX4 (iroquois homeobox 4)
